GO term: regulation of small GTPase mediated signal transduction
Species: Macaca mulatta
Database: Gene Ontology annotations
Description: Any process that modulates the frequency, rate or extent of small GTPase mediated signal transduction.
Identifier: GO:0051056
Synonyms: regulation of small GTPase-mediated signal transduction
Parent terms: is a regulation of intracellular signal transduction
Regulates: regulates small GTPase-mediated signal transduction
Child terms with annotated genes: regulation of ARF protein signal transduction (20); regulation of Rab protein signal transduction (6); regulation of Ral protein signal transduction (2); regulation of Rap protein signal transduction (1); regulation of Rac protein signal transduction (24); regulation of Rho protein signal transduction (75); regulation of Ras protein signal transduction (39); positive regulation of small GTPase mediated signal transduction (51); negative regulation of small GTPase mediated signal transduction (50)
Aspect: biological process
Evidence codes: IBA biological aspect of ancestor; IEA electronic annotation

Genes annotated directly (4):
- ARHGAP18 (Rho GTPase activating protein 18): involved in, IBA; IEA
- ARHGAP19 (Rho GTPase activating protein 19): involved in, IBA
- ARHGAP28 (Rho GTPase activating protein 28): involved in, IBA
- ARHGAP40 (Rho GTPase activating protein 40): involved in, IBA

Genes annotated directly: involved in, IEA (44):
- ARHGAP20 (Rho GTPase activating protein 20)
- ARHGAP22 (Rho GTPase activating protein 22)
- ARHGAP24 (Rho GTPase activating protein 24)
- ARHGAP25 (Rho GTPase activating protein 25)
- ARHGAP29 (Rho GTPase activating protein 29)
- ARHGAP35 (Rho GTPase activating protein 35)
- ARHGAP45 (Rho GTPase activating protein 45)
- ARHGEF10 (Rho guanine nucleotide exchange factor 10)
- ARHGEF10L (Rho guanine nucleotide exchange factor 10 like)
- ARHGEF3 (Rho guanine nucleotide exchange factor 3)
- ARHGEF4 (Rho guanine nucleotide exchange factor 4)
- ARHGEF9 (Cdc42 guanine nucleotide exchange factor 9)
- CHN1 (chimerin 1)
- CHN2 (chimerin 2)
- F6PM91
- FGD1 (FYVE, RhoGEF and PH domain containing 1)
- FGD2 (FYVE, RhoGEF and PH domain containing 2)
- FGD3 (FYVE, RhoGEF and PH domain containing 3)
- FGD4 (FYVE, RhoGEF and PH domain containing 4)
- GARNL3 (GTPase activating Rap/RanGAP domain like 3)
- GMIP (GEM interacting protein)
- LOC719690
- MCF2 (MCF.2 cell line derived transforming sequence)
- MCF2L (MCF.2 cell line derived transforming sequence like)
- MYO9A (myosin IXA)
- MYO9B (myosin IXB)
- NET1 (neuroepithelial cell transforming 1)
- PREX1 (phosphatidylinositol-3,4,5-trisphosphate dependent Rac exchange factor 1)
- PREX2 (phosphatidylinositol-3,4,5-trisphosphate dependent Rac exchange factor 2)
- RACGAP1 (Rac GTPase activating protein 1)
- RALGAPA1 (Ral GTPase activating protein catalytic subunit alpha 1)
- RALGAPA2 (Ral GTPase activating protein catalytic subunit alpha 2)
- RALGAPB (Ral GTPase activating protein non-catalytic subunit beta)
- RAP1GAP (RAP1 GTPase activating protein)
- RAP1GAP2 (RAP1 GTPase activating protein 2)
- SIPA1 (signal-induced proliferation-associated 1)
- SIPA1L1 (signal induced proliferation associated 1 like 1)
- SIPA1L2 (signal induced proliferation associated 1 like 2)
- SIPA1L3 (signal induced proliferation associated 1 like 3)
- SPATA13 (spermatogenesis associated 13)
- TSC2 (TSC complex subunit 2)
- VAV1 (vav guanine nucleotide exchange factor 1)
- VAV2 (vav guanine nucleotide exchange factor 2)
- VAV3 (vav guanine nucleotide exchange factor 3)

Further genes annotated to more specific terms (165):
KCTD13, DOCK10, PSD2, ARFGEF2, IQSEC3, SCAI, ABR, KANK1, ERBB2, SYNPO2, ARHGAP44, SYNPO2L, DENND4C, APOA1, ABCA1, FXR1, WHR1, NUP62, F2R, ARFGAP1, DAB2IP, ARHGAP30, ARHGEF16, DENND4B, ARHGDIA,
EPO, CYTH4, DENND3, PLXNB1, ARHGAP17, WNT5A, EPS8L1, MADD, NOTCH2, SYDE1, CGNL1, RASGRP1, EPS8L2, RALGPS1, CYTH2, ARHGDIB, STARD8, CXCL13, FBXO8, DLC1, A0A1D5QE29, SGSM3, FOXM1, RASAL1, GBF1,
RALGPS2, CCR7, SLIT2, SYNGAP1, RASA3, DOK7, STMN3, GABARAP, NOTCH1, CYTH1, TAF9, IQSEC1, PSD4, PKP4, KANK2, FGF10, TEK, F2RL1, F11R, ADGRG1, DAG1, IGF1, GIT1, F7HJH1, KBTBD7,
NTRK1, NRP1, TGFB2, OGT, RTN4R, HEG1, GPR4, MAPRE2, DENND4A, IQSEC2, EPHB2, EPS8, AKAP13, TNFAIP1, PIK3CG, CUL3, SPRY2, A0A5F8AKZ2, RABL3, FLCN, RASA2, CSNK1E, RASGEF1A, TAX1BP3, TAGAP,
ARHGEF15, ARFGEF1, SPRY1, MMD2, GIT2, CADM4, RASGRF1, PICALM, LRP4, MUSK, CRK, CDC42SE2, RASA4B, ARHGAP12, ARFGEF3, WNT4, SRC, DOCK6, MAPKAP1, RIT2, ITGAV, GPR55, ROBO1, CHORDC1, SHOC2,
STAMBP, CSNK1A1, CD2AP, PIK3CB, FERMT2, SEMA4D, DOCK8, SH3BP1, APOE, LZTR1, DOCK11, DOCK9, STARD13, PSD3, KCTD10, ARHGEF5, BCR, CYTH3, RASAL3, ABL1, KBTBD6, MFN2, OPHN1, NDST1, CYRIB,
TNS3, CDC42SE1, ARRB1, ARHGEF28, SYDE2, EPS8L3, ABRA, ARF6, ARHGEF2, FBP1, PSD, SPRY3, MYOC, DOCK7, SPRY4
